Compound: Prostaglandin F2.alpha. methyl ester
Species: Homo sapiens
Database: Probes & Drugs

Targets (11):
- TDP1 (tyrosyl-DNA phosphodiesterase 1): biochemical pActivity 4.3
- SAE1 (SUMO1 activating enzyme subunit 1): biochemical pActivity 4.86
- KDM4E (lysine demethylase 4E): biochemical pActivity 5.4
- RAD51 (RAD51 recombinase): biochemical pActivity 4.91
- ALDH1A1 (aldehyde dehydrogenase 1 family member A1): biochemical pActivity 4.55
- FBXO3 (F-box protein 3): biochemical pActivity 4.75
- HKDC1 (hexokinase domain containing 1): biochemical pActivity 5.04
- DNAB: biochemical pActivity 4.62
- UBA2 (ubiquitin like modifier activating enzyme 2): biochemical pActivity 4.86
- FFP: biochemical pActivity 4.6
- AMPC: biochemical pActivity 5.4
